Structure: collecting duct
Species: Mus musculus
Database: Alliance of Genome Resources curated wild-type expression
Identifier: EMAPA:28407
Parent terms: part of metanephros
Child terms with annotated genes: ureteric tip (1096); ureteric trunk (1131); ureteric tree terminal branch excluding tip itself (96); papillary duct (12); collecting duct epithelium (2)
Aspect: anatomical structure
Further genes annotated only to more specific terms: 1168

Genes expressed here (257):
- 9230110F11Rik: (TS23, RNA in situ)
- Abca3: (TS28, RT-PCR) PMID:16982851
- Adamts1: (TS24, RNA in situ) PMID:12049787; (TS22, RNA in situ) PMID:12049787
- Adamts16: (TS23, RNA in situ) PMID:31242448
- Adamts4: (TS27, immunohistochemistry) PMID:21584905; (TS28, immunohistochemistry) PMID:21584905
- Adgrg1: (TS26, RNA in situ)
- Adh1: (TS24, RNA in situ) PMID:8892527
- Ahr: (TS24, immunohistochemistry) PMID:8589437; (TS21, RNA in situ) PMID:8589437
- Aktip: (TS26, RNA in situ)
- Aldh1a1: (TS28, RNA in situ) PMID:11744377
- Aldh1a3: (TS24, RNA in situ) PMID:11744377
- Anpep: (TS23, RNA in situ) PMID:18346943
- Ap1m2: (TS26, RNA in situ)
- Apc: (TS23, RNA in situ) PMID:21267068
- Aqp2 (aquaporin 2): (TS26, immunohistochemistry) PMID:29449453; (TS26, immunohistochemistry) PMID:31808745; 11 more
- Aqp3: (TS28, RNA in situ); (TS28, immunohistochemistry) PMID:16339044
- Aqp4: (TS27, RNA in situ) PMID:39639083; (TS28, RNA in situ) PMID:39639083
- Aqp6 (aquaporin 6): (TS28, RNA in situ)
- Arf6 (ARF GTPase 6): (TS23, RNA in situ) PMID:21069828
- Atp1b1: (TS21, immunohistochemistry) PMID:41543353; (TS23, RNA in situ) PMID:21267068
- Atp6ap2: (TS21, immunohistochemistry) PMID:41543353
- Atp6v0a4: (TS24, immunohistochemistry) PMID:16177003; (TS26, immunohistochemistry) PMID:16177003; 1 more
- Atp6v1b1: (TS28, immunohistochemistry) PMID:22872862
- Atp6v1e1: (TS28, immunohistochemistry) PMID:22872862; (TS23, immunohistochemistry) PMID:16177003
- Axin2: (TS23, RNA in situ) PMID:21267068
- Baz2a: (TS23, RNA in situ)
- Bcl2: (TS24, immunohistochemistry) PMID:8030757
- Bdkrb2: (TS28, immunohistochemistry) PMID:11015607; (TS23, immunohistochemistry) PMID:11015607
- Bicc1: (TS28, immunohistochemistry) PMID:24594709
- Bmp2: (TS23, RNA in situ)
- Bmp6: (TS21, RNA in situ) PMID:9056639
- Bmp7: (TS28, knock-in reporter) PMID:17943079; (TS25, immunohistochemistry) PMID:20375015; 1 more
- Ca12: (TS28, immunohistochemistry) PMID:16719910
- Ca2: (TS24, immunohistochemistry) PMID:16177003
- Calb1: (TS26, RNA in situ); (TS25, immunohistochemistry); 7 more
- Capg: (TS23, RNA in situ)
- Casp3: (TS22, immunohistochemistry) PMID:21138943
- Ccn2: (TS22, immunohistochemistry) PMID:10595311
- Ccn5: (TS24, immunohistochemistry) PMID:18481203
- Ccnd1 (cyclin D1): (TS28, RNA in situ)
- Cd2ap: (TS25, immunohistochemistry) PMID:10913159; (TS25, immunohistochemistry) PMID:18177421; 6 more
- Cdc42: (TS23, RNA in situ) PMID:21267068
- Cdh1: (TS23, immunohistochemistry) PMID:15592099; (TS23, immunohistochemistry) PMID:39639083; 12 more
- Cdh11: (TS23, RNA in situ) PMID:21491542
- Cdh16: (TS22, RNA in situ) PMID:10473139; (TS26, RNA in situ) PMID:10473139; 2 more
- Cfap161 (cilia and flagella associated protein 161): (TS28, immunohistochemistry) PMID:34172766; (TS24, immunohistochemistry) PMID:34172766
- Chst11: (TS23, RNA in situ) PMID:12351172
- Cldn8: (TS28, RNA in situ)
- Clmn: (TS23, RNA in situ)
- Col18a1: (TS24, immunohistochemistry) PMID:36623578
- Csnk1g2: (TS23, RNA in situ) PMID:21267068
- Cthrc1: (TS22, RNA in situ) PMID:16678498; (TS28, immunohistochemistry) PMID:16678498
- Ctnnb1: (TS23, RNA in situ) PMID:21267068
- Cxcl12 (C-X-C motif chemokine ligand 12): (TS27, immunohistochemistry) PMID:19462459; (TS23, immunohistochemistry) PMID:19462459
- Cys1: (TS27, immunohistochemistry) PMID:19850956; (TS24, immunohistochemistry) PMID:19850956; 2 more
- Dact2: (TS22, RNA in situ) PMID:16881060; (TS22, RNA in situ) PMID:20685821
- Dag1: (TS26, immunohistochemistry) PMID:7790379
- Dgkq: (TS25, immunohistochemistry) PMID:24079595
- Dlg1: (TS22, immunohistochemistry) PMID:17435047
- Dll1: (TS24, RNA in situ) PMID:11713346
- Dspp: (TS24, immunohistochemistry) PMID:16937369; (TS22, immunohistochemistry) PMID:16937369; 1 more
- Dstyk: (TS23, immunohistochemistry) PMID:35216141; (TS23, immunohistochemistry) PMID:23862974; 2 more
- Dtna: (TS23, immunohistochemistry) PMID:15261837
- Dvl3: (TS23, RNA in situ) PMID:21267068
- Edaradd: (TS23, RNA in situ)
- Efnb2: (TS21, knock-in reporter) PMID:11729236; (TS26, knock-in reporter) PMID:11729236; 3 more
- Egr1: (TS23, RNA in situ)
- Ehf (ets homologous factor): (TS23, RNA in situ)
- Emb (embigin): (TS27, immunohistochemistry) PMID:41673303; (TS21, immunohistochemistry) PMID:41673303
- Emid1: (TS25, RNA in situ) PMID:10322635; (TS23, RNA in situ) PMID:10322635
- Emx2: (TS21, RNA in situ) PMID:18358465; (TS23, RNA in situ); 1 more
- Epcam: (TS23, immunohistochemistry) PMID:18025791
- Eps15: (TS22, immunohistochemistry) PMID:10906484
- Eps15l1: (TS22, immunohistochemistry) PMID:10906484
- Eral1: (TS23, RNA in situ)
- Esrrg: (TS24, immunohistochemistry) PMID:21138943; (TS23, immunohistochemistry) PMID:21138943; 3 more
- Etv4: (TS23, RNA in situ)
- Extl3: (TS26, RNA in situ)
- Fgf7: (TS22, RNA in situ) PMID:7655084; (TS24, RNA in situ) PMID:7655084
- Fgfr1: (TS23, immunohistochemistry) PMID:35216141; (TS21, immunohistochemistry) PMID:35216141
- Fgfr2: (TS23, immunohistochemistry) PMID:23862974; (TS23, immunohistochemistry) PMID:35216141; 6 more
- Fgfr4: (TS22, RNA in situ) PMID:1723680
- Fhl1: (TS23, RNA in situ) PMID:18346943
- Fkbp10: (TS25, knock-in reporter) PMID:24777781
- Fosl2 (fos-like antigen 2): (TS28, RNA in situ) PMID:7700631
- Foxa1: (TS23, RNA in situ)
- Foxi1: (TS23, RNA in situ); (TS28, RNA in situ)
- Frat2 (frequently rearranged in advanced T cell lymphomas 2): (TS23, RNA in situ) PMID:21267068
- Frk: (TS28, RNA in situ)
- Frmd5: (TS23, RNA in situ) PMID:21267068
- Fst: (TS25, RNA in situ) PMID:7619733
- Fstl1: (TS25, RNA in situ) PMID:17129766; (TS22, RNA in situ) PMID:17129766
- Fzd6: (TS23, RNA in situ) PMID:21267068
- Gata2: (TS28, knock-in reporter) PMID:15542836
- Gdf6 (growth differentiation factor 6): (TS22, RNA in situ) PMID:32737436; (TS21, RNA in situ) PMID:32737436
- Gfra1: (TS27, knock-in reporter) PMID:23542432
- Gja1: (TS22, RNA in situ) PMID:7771689
- Glis3: (TS22, RNA in situ) PMID:14500813
- Gpn2: (TS23, RNA in situ) PMID:21267068
- Gpx2 (glutathione peroxidase 2): (TS24, RNA in situ) PMID:21323725; (TS26, RNA in situ) PMID:21323725
- Grhl1 (grainyhead like transcription factor 1): (TS23, RNA in situ) PMID:16831572
- Grhl2: (TS23, RNA in situ) PMID:16831572; (TS26, immunohistochemistry) PMID:25788534; 5 more
- Gsdmc: (TS23, RNA in situ)
- Gsdmc2: (TS23, RNA in situ)
- Gsdmc4: (TS23, RNA in situ)
- Gstm2: (TS26, RNA in situ); (TS28, RNA in situ)
- Gtf2ird1: (TS28, knock-in reporter) PMID:17239664; (TS26, knock-in reporter) PMID:17239664
- Heyl: (TS25, RNA in situ) PMID:12971992
- Hmgn2 (high mobility group nucleosomal binding domain 2): (TS25, RNA in situ) PMID:11683498
- Hmox1: (TS26, immunohistochemistry) PMID:37480265
- Hmox2: (TS26, immunohistochemistry) PMID:37480265
- Hnf1b: (TS23, RNA in situ) PMID:18346943; (TS23, RNA in situ)
- Hoxa10 (homeobox A10): (TS23, RNA in situ)
- Hoxb7: (TS22, RNA in situ) PMID:1983116
- Hoxd1: (TS22, RNA in situ) PMID:11731253
- Hoxd3 (homeobox D3): (TS23, RNA in situ) PMID:21267068
- Id1: (TS24, RNA in situ) PMID:8922523; (TS22, RNA in situ) PMID:8922523
- Id2: (TS23, RNA in situ); (TS24, RNA in situ) PMID:8922523; 1 more
- Id3: (TS24, RNA in situ) PMID:8922523; (TS21, RNA in situ) PMID:7655079; 1 more
- Igsf5 (immunoglobulin superfamily, member 5): (TS26, RNA in situ)
- Ihh: (TS23, RNA in situ) PMID:12385751
- Itga3: (TS22, immunohistochemistry) PMID:8951069; (TS24, immunohistochemistry) PMID:36623578
- Itga6: (TS22, immunohistochemistry) PMID:9013328
- Itga8: (TS24, immunohistochemistry) PMID:9614184; (TS23, immunohistochemistry) PMID:40101650; 1 more
- Itgb1: (TS24, immunohistochemistry) PMID:36623578
- Jag1: (TS26, RNA in situ) PMID:11171333
- Khsrp: (TS23, RNA in situ)
- Kiss1r: (TS25, immunohistochemistry) PMID:20375015
- Kit: (TS23, RNA in situ) PMID:18346943; (TS23, immunohistochemistry) PMID:15592099
- Kitl: (TS23, RNA in situ)
- Knop1: (TS23, RNA in situ) PMID:18346943
- Krt18: (TS26, immunohistochemistry) PMID:29449453; (TS27, immunohistochemistry) PMID:29449449; 2 more
- Krt8: (TS23, immunohistochemistry) PMID:29596840; (TS23, immunohistochemistry); 22 more
- Lama1: (TS23, RNA in situ); (TS27, immunohistochemistry) PMID:19651211
- Lamb1: (TS24, immunohistochemistry) PMID:10625553
- Lamc2: (TS22, immunohistochemistry) PMID:7882992
- Lef1: (TS23, RNA in situ) PMID:21267068
- Lhx1: (TS21, RNA in situ) PMID:18358465
- Limk2: (TS28, immunohistochemistry) PMID:16399995
- Lmo4: (TS28, immunohistochemistry) PMID:15805422
- Lrpap1: (TS23, RNA in situ) PMID:7514554
- Lzts2: (TS23, RNA in situ) PMID:21949185
- Mapk1: (TS23, immunohistochemistry) PMID:35216141; (TS21, immunohistochemistry) PMID:35216141
- Mapk3: (TS23, immunohistochemistry) PMID:35216141; (TS21, immunohistochemistry) PMID:35216141
- Mdk: (TS22, immunohistochemistry) PMID:19521555; (TS25, immunohistochemistry) PMID:19521555; 1 more
- Mdm2: (TS22, immunohistochemistry) PMID:24440154
- Met (met proto-oncogene, receptor tyrosine kinase): (TS22, immunohistochemistry) PMID:7822413
- Mgst1: (TS26, RNA in situ)
- Mocs2 (molybdenum cofactor synthesis 2): (TS28, knock-in reporter) PMID:27138983
- Mtor: (TS21, immunohistochemistry) PMID:35216141; (TS23, immunohistochemistry) PMID:35216141
- Muc1: (TS22, immunohistochemistry) PMID:1425334; (TS23, immunohistochemistry) PMID:33737325; 1 more
- Mycl: (TS23, RNA in situ) PMID:8657155
- Ndrg1: (TS28, immunohistochemistry) PMID:25664690
- Nectin2: (TS23, immunohistochemistry) PMID:19116242; (TS26, immunohistochemistry) PMID:19116242
- Nectin3: (TS23, immunohistochemistry) PMID:19116242
- Nedd4: (TS22, RNA in situ) PMID:22768111
- Nek8: (TS26, immunohistochemistry) PMID:18189147
- Nfat5: (TS23, RNA in situ) PMID:21267068
- Niban1: (TS23, RNA in situ)
- Nid1: (TS22, immunohistochemistry) PMID:7925005
- Nkd1: (TS23, RNA in situ) PMID:21267068
- Notch2: (TS25, RNA in situ) PMID:12971992; (TS26, RNA in situ) PMID:11171333
- Notch3: (TS25, RNA in situ) PMID:12971992
- Nphs1: (TS23, immunohistochemistry) PMID:35216141
- Npnt: (TS23, RNA in situ) PMID:11470831; (TS27, RNA in situ) PMID:11470831; 3 more
- Nr3c1: (TS26, immunohistochemistry) PMID:40247090; (TS22, immunohistochemistry) PMID:40247090; 1 more
- Nrp1 (neuropilin 1): (TS23, immunohistochemistry) PMID:18249526
- Nrxn3: (TS23, RNA in situ) PMID:21267068
- Ntrk3: (TS23, RNA in situ) PMID:8306895
- Nup210: (TS25, RNA in situ) PMID:10469352
- Ocln: (TS23, immunohistochemistry) PMID:17435047; (TS26, immunohistochemistry) PMID:19116242
- Pard3 (par-3 family cell polarity regulator): (TS26, immunohistochemistry) PMID:19116242
- Pax2: (TS26, immunohistochemistry) PMID:17082250; (TS21, RNA in situ) PMID:18358465; 6 more
- Pax8: (TS22, RNA in situ) PMID:7990960; (TS23, RNA in situ)
- Pcbd1: (TS23, RNA in situ) PMID:18346943
- Pcdh9: (TS23, immunohistochemistry) PMID:40650197
- Pcdhg: (TS27, immunohistochemistry) PMID:19956686
- Pcna: (TS22, immunohistochemistry) PMID:15342483
- Pcnt: (TS28, immunohistochemistry) PMID:40247090; (TS26, immunohistochemistry) PMID:40247090
- Pde8b (phosphodiesterase 8B): (TS26, RNA in situ)
- Pdgfc: (TS27, immunohistochemistry) PMID:11744381; (TS23, immunohistochemistry) PMID:11744381
- Pgk1: (TS23, RNA in situ) PMID:18228199
- Pkd1: (TS28, RNA in situ) PMID:10781953; (TS22, immunohistochemistry) PMID:10770959; 4 more
- Pkd2: (TS26, RNA in situ) PMID:10781953; (TS22, immunohistochemistry) PMID:10770959
- Pkhd1: (TS23, RNA in situ) PMID:12191969; (TS23, immunohistochemistry) PMID:14983006; 1 more
- Pla2g2f: (TS28, RNA in situ)
- Plcd1: (TS23, RNA in situ) PMID:21267068
- Plekha1: (TS28, RNA in situ); (TS26, RNA in situ)
- Plod2: (TS28, immunohistochemistry) PMID:16996725
- Pou3f3: (TS23, RNA in situ)
- Ppp1r3c: (TS23, RNA in situ)
- Ptch1: (TS23, RNA in situ); (TS27, RNA in situ); 1 more
- Ptk2: (TS28, immunohistochemistry) PMID:10417825
- Ptpn1: (TS28, immunohistochemistry) PMID:11832424
- Ptpn12: (TS28, immunohistochemistry) PMID:11832424
- Pygo2 (pygopus 2): (TS23, RNA in situ) PMID:21267068
- Rab17: (TS25, RNA in situ) PMID:10535319
- Rai1: (TS28, knock-in reporter) PMID:17517686
- Rb1cc1: (TS22, immunohistochemistry) PMID:23537899; (TS24, immunohistochemistry) PMID:23537899
- Ret: (TS25, RNA in situ) PMID:8306871; (TS22, immunohistochemistry) PMID:23537899; 6 more
- Rian: (TS23, RNA in situ) PMID:21855964
- Rnf111: (TS22, immunohistochemistry) PMID:23537899; (TS24, immunohistochemistry) PMID:23537899
- Rnf186: (TS23, RNA in situ)
- Ros1: (TS25, RNA in situ) PMID:1638975
- Rras: (TS23, immunohistochemistry) PMID:16467383
- Rras2: (TS23, immunohistochemistry) PMID:16467383
- Saa2: (TS24, immunohistochemistry) PMID:19321596; (TS26, immunohistochemistry) PMID:19321596; 1 more
- Scnn1b: (TS23, RNA in situ)
- Sct: (TS22, RNA in situ) PMID:15661652; (TS24, RNA in situ) PMID:15661652; 2 more
- Sdc4: (TS23, RNA in situ) PMID:18346943
- Sema5a: (TS23, RNA in situ)
- Sgk1 (serum/glucocorticoid regulated kinase 1): (TS24, RNA in situ) PMID:15226823
- Shh: (TS23, RNA in situ); (TS23, RNA in situ) PMID:12385751; 2 more
- Sim2: (TS21, RNA in situ) PMID:8661115
- Sirt1: (TS28, immunohistochemistry) PMID:21054562
- Six1: (TS25, knock-in reporter) PMID:12783782
- Ski: (TS22, immunohistochemistry) PMID:23537899; (TS24, immunohistochemistry) PMID:23537899
- Slc23a2 (solute carrier family 23 (nucleobase transporters), member 2): (TS25, immunohistochemistry) PMID:22990596; (TS26, immunohistochemistry) PMID:22990596
- Slc26a4: (TS28, immunohistochemistry) PMID:22872862
- Slco4c1: (TS23, RNA in situ)
- Smad1: (TS25, immunohistochemistry) PMID:20375015; (TS27, immunohistochemistry) PMID:22114682
- Smad5: (TS27, immunohistochemistry) PMID:22114682
- Smad7: (TS24, immunohistochemistry) PMID:23537899; (TS22, immunohistochemistry) PMID:23537899
- Smad9: (TS27, immunohistochemistry) PMID:22114682; (TS24, knock-in reporter) PMID:16765933
- Smurf2: (TS22, immunohistochemistry) PMID:23537899; (TS24, immunohistochemistry) PMID:23537899
- Sostdc1: (TS28, RNA in situ) PMID:14623234
- Sox11: (TS21, RNA in situ) PMID:9337129
- Sox7: (TS23, RNA in situ)
- Sox8: (TS21, RNA in situ) PMID:14689607; (TS23, RNA in situ)
- Sox9: (TS28, RNA in situ) PMID:21963425; (TS21, RNA in situ) PMID:14689607
- Spp1: (TS24, immunohistochemistry) PMID:9614184
- Stard4 (StAR related lipid transfer domain containing 4): (TS23, RNA in situ)
- Stc1: (TS23, RNA in situ) PMID:11146507; (TS22, immunohistochemistry) PMID:11146507; 4 more
- Stx3: (TS21, immunohistochemistry) PMID:10469351; (TS21, RNA in situ) PMID:10469351; 3 more
- Stxbp2: (TS25, RNA in situ) PMID:10469351; (TS25, RNA in situ) PMID:8774707; 5 more
- Tes: (TS23, RNA in situ)
- Tesc: (TS23, RNA in situ)
- Tfap2b: (TS23, RNA in situ)
- Tff3 (trefoil factor 3, intestinal): (TS26, immunohistochemistry) PMID:28485250; (TS25, immunohistochemistry) PMID:28485250; 1 more
- Tjp1: (TS23, immunohistochemistry) PMID:17435047
- Tmem176a: (TS23, RNA in situ) PMID:21267068
- Tmprss2 (transmembrane protease, serine 2): (TS28, RNA in situ) PMID:11169526
- Tpi1: (TS26, RNA in situ)
- Traf7: (TS23, immunohistochemistry) PMID:40650197
- Ube2k: (TS23, immunohistochemistry) PMID:35216141; (TS21, immunohistochemistry) PMID:35216141
- Upk3a: (TS23, RNA in situ)
- Vangl2: (TS24, immunohistochemistry) PMID:20534871; (TS23, immunohistochemistry) PMID:40101650
- Vegfa: (TS22, knock-in reporter) PMID:10433823
- Vim: (TS23, immunohistochemistry) PMID:35216141
- Vldlr: (TS23, RNA in situ)
- Vwa2: (TS27, immunohistochemistry) PMID:19651211
- Wnt11: (TS22, RNA in situ) PMID:9152004; (TS21, RNA in situ) PMID:24440154; 1 more
- Wnt4: (TS28, RNA in situ) PMID:21963425; (TS22, RNA in situ) PMID:7990960
- Wnt7b: (TS28, RNA in situ) PMID:39639083; (TS23, RNA in situ); 5 more
- Wnt9b: (TS23, RNA in situ) PMID:21267068; (TS23, RNA in situ) PMID:24440154; 1 more
- Wwtr1: (TS28, immunohistochemistry) PMID:17251353
- Ywhae: (TS23, RNA in situ) PMID:7750640
